# premature spermatid activation

Organism: Caenorhabditis elegans
Source: WormBase phenotype annotations

Any variation that results in the premature differentiation of spermatids into motile spermatozoa compared to control.

Genes whose perturbation gives this phenotype (4):
- spe-4 (Presenilin spe-4): (allele) WBPaper00033007
- spe-47 (Major sperm protein): (allele) WB:WBVar01474484
- swm-1 (Serine protease inhibitor swm-1): (allele) WBPaper00040337
- Y23H5A.12: (allele) WB:WBVar01474484

Identifier: WBPhenotype:0001829
Parent terms: is a spermatogenesis variant
